FIRRE (Homo sapiens): relations recorded in curated interaction databases

FIRRE interacts with MOV10 (BioGRID) [PMID 22658674]; NXF1 (BioGRID) [PMID 22658674]; VIRMA (BioGRID) [PMID 29507755].